Organism: Homo sapiens
Source: GTRD 20.06 (part 5 of 13)
Method: at least one ChIP-seq meta-cluster of the factor in the promoter, -1000 to +100 bp from the transcription start site

Bound genes, continued:
ENSG00000230604, ENSG00000230607, ENSG00000230612, ENSG00000230617, ENSG00000230621, ENSG00000230630, ENSG00000230641, ENSG00000230647, ENSG00000230658, ENSG00000230671, ENSG00000230690, ENSG00000230695, ENSG00000230710, ENSG00000230729, ENSG00000230731, ENSG00000230750, ENSG00000230756, ENSG00000230789, ENSG00000230813, ENSG00000230820, ENSG00000230832, ENSG00000230834, ENSG00000230865, ENSG00000230866, ENSG00000230899,
ENSG00000230910, ENSG00000230918, ENSG00000230952, ENSG00000230953, ENSG00000230955, ENSG00000230980, ENSG00000230990, ENSG00000230992, ENSG00000231004, ENSG00000231011, ENSG00000231027, ENSG00000231069, ENSG00000231071, ENSG00000231079, ENSG00000231082, ENSG00000231086, ENSG00000231095, ENSG00000231124, ENSG00000231137, ENSG00000231150, ENSG00000231154, ENSG00000231160, ENSG00000231162, ENSG00000231169, ENSG00000231170,
ENSG00000231187, ENSG00000231188, ENSG00000231196, ENSG00000231207, ENSG00000231208, ENSG00000231231, ENSG00000231236, ENSG00000231240, ENSG00000231265, ENSG00000231276, ENSG00000231292, ENSG00000231294, ENSG00000231296, ENSG00000231304, ENSG00000231310, ENSG00000231328, ENSG00000231362, ENSG00000231369, ENSG00000231392, ENSG00000231397, ENSG00000231409, ENSG00000231424, ENSG00000231441, ENSG00000231454, ENSG00000231467,
ENSG00000231468, ENSG00000231470, ENSG00000231471, ENSG00000231513, ENSG00000231516, ENSG00000231529, ENSG00000231533, ENSG00000231534, ENSG00000231536, ENSG00000231542, ENSG00000231544, ENSG00000231547, ENSG00000231550, ENSG00000231565, ENSG00000231566, ENSG00000231579, ENSG00000231584, ENSG00000231585, ENSG00000231599, ENSG00000231622, ENSG00000231643, ENSG00000231648, ENSG00000231650, ENSG00000231654, ENSG00000231655,
ENSG00000231703, ENSG00000231711, ENSG00000231722, ENSG00000231728, ENSG00000231741, ENSG00000231743, ENSG00000231747, ENSG00000231758, ENSG00000231764, ENSG00000231770, ENSG00000231793, ENSG00000231799, ENSG00000231802, ENSG00000231808, ENSG00000231822, ENSG00000231827, ENSG00000231840, ENSG00000231841, ENSG00000231855, ENSG00000231856, ENSG00000231881, ENSG00000231909, ENSG00000231916, ENSG00000231920, ENSG00000231931,
ENSG00000231933, ENSG00000231961, ENSG00000231976, ENSG00000231978, ENSG00000231991, ENSG00000231996, ENSG00000232022, ENSG00000232044, ENSG00000232046, ENSG00000232054, ENSG00000232057, ENSG00000232059, ENSG00000232063, ENSG00000232065, ENSG00000232068, ENSG00000232073, ENSG00000232081, ENSG00000232096, ENSG00000232098, ENSG00000232104, ENSG00000232115, ENSG00000232117, ENSG00000232118, ENSG00000232144, ENSG00000232174,
ENSG00000232185, ENSG00000232202, ENSG00000232208, ENSG00000232212, ENSG00000232230, ENSG00000232238, ENSG00000232240, ENSG00000232259, ENSG00000232265, ENSG00000232298, ENSG00000232342, ENSG00000232352, ENSG00000232354, ENSG00000232391, ENSG00000232412, ENSG00000232422, ENSG00000232445, ENSG00000232455, ENSG00000232480, ENSG00000232486, ENSG00000232487, ENSG00000232504, ENSG00000232518, ENSG00000232528, ENSG00000232546,
ENSG00000232555, ENSG00000232559, ENSG00000232599, ENSG00000232603, ENSG00000232606, ENSG00000232608, ENSG00000232668, ENSG00000232675, ENSG00000232698, ENSG00000232702, ENSG00000232722, ENSG00000232725, ENSG00000232727, ENSG00000232728, ENSG00000232734, ENSG00000232739, ENSG00000232743, ENSG00000232750, ENSG00000232756, ENSG00000232787, ENSG00000232789, ENSG00000232791, ENSG00000232793, ENSG00000232807, ENSG00000232824,
ENSG00000232830, ENSG00000232848, ENSG00000232855, ENSG00000232857, ENSG00000232874, ENSG00000232879, ENSG00000232887, ENSG00000232896, ENSG00000232903, ENSG00000232909, ENSG00000232912, ENSG00000232931, ENSG00000232946, ENSG00000232947, ENSG00000232963, ENSG00000232983, ENSG00000232999, ENSG00000233008, ENSG00000233018, ENSG00000233021, ENSG00000233028, ENSG00000233033, ENSG00000233038, ENSG00000233040, ENSG00000233044,
ENSG00000233047, ENSG00000233058, ENSG00000233063, ENSG00000233070, ENSG00000233073, ENSG00000233081, ENSG00000233098, ENSG00000233099, ENSG00000233108, ENSG00000233109, ENSG00000233117, ENSG00000233118, ENSG00000233124, ENSG00000233143, ENSG00000233155, ENSG00000233170, ENSG00000233183, ENSG00000233203, ENSG00000233211, ENSG00000233225, ENSG00000233236, ENSG00000233243, ENSG00000233246, ENSG00000233255, ENSG00000233264,
ENSG00000233270, ENSG00000233275, ENSG00000233292, ENSG00000233318, ENSG00000233327, ENSG00000233333, ENSG00000233352, ENSG00000233367, ENSG00000233396, ENSG00000233405, ENSG00000233410, ENSG00000233430, ENSG00000233438, ENSG00000233456, ENSG00000233473, ENSG00000233483, ENSG00000233487, ENSG00000233491, ENSG00000233492, ENSG00000233509, ENSG00000233511, ENSG00000233516, ENSG00000233529, ENSG00000233531, ENSG00000233547,
ENSG00000233557, ENSG00000233565, ENSG00000233581, ENSG00000233590, ENSG00000233609, ENSG00000233613, ENSG00000233626, ENSG00000233639, ENSG00000233643, ENSG00000233644, ENSG00000233661, ENSG00000233664, ENSG00000233665, ENSG00000233672, ENSG00000233684, ENSG00000233695, ENSG00000233703, ENSG00000233712, ENSG00000233720, ENSG00000233723, ENSG00000233730, ENSG00000233747, ENSG00000233766, ENSG00000233780, ENSG00000233792,
ENSG00000233797, ENSG00000233805, ENSG00000233806, ENSG00000233825, ENSG00000233830, ENSG00000233833, ENSG00000233836, ENSG00000233850, ENSG00000233851, ENSG00000233854, ENSG00000233858, ENSG00000233860, ENSG00000233868, ENSG00000233871, ENSG00000233877, ENSG00000233885, ENSG00000233891, ENSG00000233905, ENSG00000233928, ENSG00000233934, ENSG00000233937, ENSG00000233974, ENSG00000233975, ENSG00000233980, ENSG00000233995,
ENSG00000233996, ENSG00000233998, ENSG00000234001, ENSG00000234008, ENSG00000234016, ENSG00000234036, ENSG00000234060, ENSG00000234061, ENSG00000234062, ENSG00000234076, ENSG00000234104, ENSG00000234115, ENSG00000234142, ENSG00000234159, ENSG00000234174, ENSG00000234177, ENSG00000234192, ENSG00000234193, ENSG00000234204, ENSG00000234206, ENSG00000234207, ENSG00000234232, ENSG00000234233, ENSG00000234261, ENSG00000234279,
ENSG00000234282, ENSG00000234283, ENSG00000234323, ENSG00000234332, ENSG00000234336, ENSG00000234340, ENSG00000234350, ENSG00000234352, ENSG00000234476, ENSG00000234477, ENSG00000234489, ENSG00000234494, ENSG00000234502, ENSG00000234509, ENSG00000234518, ENSG00000234521, ENSG00000234535, ENSG00000234548, ENSG00000234556, ENSG00000234562, ENSG00000234567, ENSG00000234568, ENSG00000234569, ENSG00000234571, ENSG00000234614,
ENSG00000234627, ENSG00000234636, ENSG00000234663, ENSG00000234678, ENSG00000234683, ENSG00000234685, ENSG00000234688, ENSG00000234689, ENSG00000234690, ENSG00000234692, ENSG00000234695, ENSG00000234699, ENSG00000234721, ENSG00000234758, ENSG00000234761, ENSG00000234775, ENSG00000234784, ENSG00000234789, ENSG00000234811, ENSG00000234814, ENSG00000234816, ENSG00000234871, ENSG00000234872, ENSG00000234896, ENSG00000234927,
ENSG00000234928, ENSG00000234961, ENSG00000234967, ENSG00000234997, ENSG00000234999, ENSG00000235008, ENSG00000235010, ENSG00000235013, ENSG00000235020, ENSG00000235021, ENSG00000235032, ENSG00000235035, ENSG00000235042, ENSG00000235044, ENSG00000235045, ENSG00000235050, ENSG00000235052, ENSG00000235058, ENSG00000235060, ENSG00000235062, ENSG00000235072, ENSG00000235079, ENSG00000235083, ENSG00000235084, ENSG00000235095,
ENSG00000235102, ENSG00000235108, ENSG00000235115, ENSG00000235121, ENSG00000235151, ENSG00000235159, ENSG00000235166, ENSG00000235181, ENSG00000235189, ENSG00000235190, ENSG00000235200, ENSG00000235214, ENSG00000235237, ENSG00000235243, ENSG00000235262, ENSG00000235280, ENSG00000235297, ENSG00000235298, ENSG00000235308, ENSG00000235316, ENSG00000235319, ENSG00000235338, ENSG00000235354, ENSG00000235361, ENSG00000235363,
ENSG00000235369, ENSG00000235371, ENSG00000235382, ENSG00000235408, ENSG00000235410, ENSG00000235415, ENSG00000235420, ENSG00000235425, ENSG00000235491, ENSG00000235494, ENSG00000235497, ENSG00000235501, ENSG00000235510, ENSG00000235513, ENSG00000235522, ENSG00000235549, ENSG00000235555, ENSG00000235563, ENSG00000235586, ENSG00000235595, ENSG00000235617, ENSG00000235628, ENSG00000235636, ENSG00000235645, ENSG00000235647,
ENSG00000235674, ENSG00000235679, ENSG00000235683, ENSG00000235685, ENSG00000235689, ENSG00000235734, ENSG00000235743, ENSG00000235748, ENSG00000235785, ENSG00000235790, ENSG00000235816, ENSG00000235819, ENSG00000235822, ENSG00000235829, ENSG00000235848, ENSG00000235857, ENSG00000235888, ENSG00000235910, ENSG00000235911, ENSG00000235924, ENSG00000235937, ENSG00000235943, ENSG00000235944, ENSG00000235945, ENSG00000235957,
ENSG00000235988, ENSG00000235994, ENSG00000236008, ENSG00000236017, ENSG00000236021, ENSG00000236030, ENSG00000236053, ENSG00000236054, ENSG00000236056, ENSG00000236068, ENSG00000236107, ENSG00000236146, ENSG00000236153, ENSG00000236156, ENSG00000236172, ENSG00000236199, ENSG00000236200, ENSG00000236208, ENSG00000236216, ENSG00000236235, ENSG00000236248, ENSG00000236255, ENSG00000236269, ENSG00000236278, ENSG00000236292,
ENSG00000236307, ENSG00000236318, ENSG00000236333, ENSG00000236347, ENSG00000236352, ENSG00000236355, ENSG00000236382, ENSG00000236394, ENSG00000236405, ENSG00000236407, ENSG00000236420, ENSG00000236437, ENSG00000236439, ENSG00000236445, ENSG00000236456, ENSG00000236474, ENSG00000236480, ENSG00000236493, ENSG00000236500, ENSG00000236504, ENSG00000236508, ENSG00000236514, ENSG00000236519, ENSG00000236527, ENSG00000236542,
ENSG00000236555, ENSG00000236580, ENSG00000236591, ENSG00000236616, ENSG00000236617, ENSG00000236643, ENSG00000236658, ENSG00000236677, ENSG00000236683, ENSG00000236698, ENSG00000236703, ENSG00000236711, ENSG00000236713, ENSG00000236717, ENSG00000236750, ENSG00000236751, ENSG00000236773, ENSG00000236790, ENSG00000236797, ENSG00000236807, ENSG00000236813, ENSG00000236816, ENSG00000236834, ENSG00000236847, ENSG00000236848,
ENSG00000236861, ENSG00000236869, ENSG00000236888, ENSG00000236890, ENSG00000236894, ENSG00000236908, ENSG00000236936, ENSG00000236939, ENSG00000236953, ENSG00000236963, ENSG00000236993, ENSG00000237004, ENSG00000237021, ENSG00000237025, ENSG00000237027, ENSG00000237054, ENSG00000237073, ENSG00000237074, ENSG00000237092, ENSG00000237118, ENSG00000237121, ENSG00000237126, ENSG00000237137, ENSG00000237138, ENSG00000237139,
ENSG00000237141, ENSG00000237158, ENSG00000237166, ENSG00000237173, ENSG00000237174, ENSG00000237193, ENSG00000237194, ENSG00000237234, ENSG00000237251, ENSG00000237259, ENSG00000237263, ENSG00000237264, ENSG00000237265, ENSG00000237268, ENSG00000237273, ENSG00000237274, ENSG00000237276, ENSG00000237285, ENSG00000237298, ENSG00000237301, ENSG00000237319, ENSG00000237352, ENSG00000237361, ENSG00000237380, ENSG00000237398,
ENSG00000237419, ENSG00000237423, ENSG00000237436, ENSG00000237438, ENSG00000237453, ENSG00000237460, ENSG00000237499, ENSG00000237517, ENSG00000237525, ENSG00000237530, ENSG00000237540, ENSG00000237553, ENSG00000237557, ENSG00000237585, ENSG00000237590, ENSG00000237601, ENSG00000237609, ENSG00000237637, ENSG00000237642, ENSG00000237655, ENSG00000237663, ENSG00000237668, ENSG00000237669, ENSG00000237679, ENSG00000237687,
ENSG00000237728, ENSG00000237747, ENSG00000237753, ENSG00000237757, ENSG00000237775, ENSG00000237784, ENSG00000237786, ENSG00000237797, ENSG00000237810, ENSG00000237831, ENSG00000237833, ENSG00000237835, ENSG00000237836, ENSG00000237854, ENSG00000237861, ENSG00000237863, ENSG00000237864, ENSG00000237868, ENSG00000237875, ENSG00000237879, ENSG00000237887, ENSG00000237892, ENSG00000237923, ENSG00000237938, ENSG00000237939,
ENSG00000237940, ENSG00000237945, ENSG00000237947, ENSG00000237951, ENSG00000237953, ENSG00000237955, ENSG00000237978, ENSG00000237980, ENSG00000237987, ENSG00000238018, ENSG00000238021, ENSG00000238022, ENSG00000238042, ENSG00000238045, ENSG00000238048, ENSG00000238058, ENSG00000238061, ENSG00000238063, ENSG00000238085, ENSG00000238092, ENSG00000238123, ENSG00000238131, ENSG00000238132, ENSG00000238141, ENSG00000238150,
ENSG00000238164, ENSG00000238166, ENSG00000238199, ENSG00000238215, ENSG00000238221, ENSG00000238224, ENSG00000238231, ENSG00000238266, ENSG00000238268, ENSG00000238279, ENSG00000238287, ENSG00000238290, ENSG00000238344, ENSG00000238755, ENSG00000238837, ENSG00000239207, ENSG00000239218, ENSG00000239238, ENSG00000239265, ENSG00000239280, ENSG00000239293, ENSG00000239332, ENSG00000239351, ENSG00000239408, ENSG00000239435,
ENSG00000239445, ENSG00000239453, ENSG00000239500, ENSG00000239510, ENSG00000239523, ENSG00000239527, ENSG00000239539, ENSG00000239552, ENSG00000239556, ENSG00000239569, ENSG00000239614, ENSG00000239626, ENSG00000239641, ENSG00000239659, ENSG00000239719, ENSG00000239736, ENSG00000239793, ENSG00000239801, ENSG00000239828, ENSG00000239881, ENSG00000239899, ENSG00000239911, ENSG00000239919, ENSG00000239941, ENSG00000239944,
ENSG00000239967, ENSG00000239969, ENSG00000239985, ENSG00000239995, ENSG00000240006, ENSG00000240050, ENSG00000240063, ENSG00000240163, ENSG00000240180, ENSG00000240216, ENSG00000240219, ENSG00000240291, ENSG00000240328, ENSG00000240338, ENSG00000240429, ENSG00000240454, ENSG00000240463, ENSG00000240477, ENSG00000240524, ENSG00000240535, ENSG00000240579, ENSG00000240666, ENSG00000240667, ENSG00000240708, ENSG00000240759,
ENSG00000240761, ENSG00000240766, ENSG00000240790, ENSG00000240793, ENSG00000240875, ENSG00000241098, ENSG00000241143, ENSG00000241146, ENSG00000241228, ENSG00000241350, ENSG00000241353, ENSG00000241362, ENSG00000241383, ENSG00000241397, ENSG00000241411, ENSG00000241416, ENSG00000241438, ENSG00000241439, ENSG00000241456, ENSG00000241462, ENSG00000241499, ENSG00000241547, ENSG00000241572, ENSG00000241592, ENSG00000241621,
ENSG00000241622, ENSG00000241636, ENSG00000241641, ENSG00000241690, ENSG00000241721, ENSG00000241754, ENSG00000241767, ENSG00000241825, ENSG00000241859, ENSG00000241907, ENSG00000241913, ENSG00000241946, ENSG00000241990, ENSG00000242073, ENSG00000242119, ENSG00000242136, ENSG00000242147, ENSG00000242151, ENSG00000242162, ENSG00000242180, ENSG00000242198, ENSG00000242242, ENSG00000242244, ENSG00000242267, ENSG00000242337,
ENSG00000242358, ENSG00000242365, ENSG00000242411, ENSG00000242444, ENSG00000242507, ENSG00000242527, ENSG00000242531, ENSG00000242536, ENSG00000242552, ENSG00000242573, ENSG00000242602, ENSG00000242613, ENSG00000242660, ENSG00000242675, ENSG00000242686, ENSG00000242729, ENSG00000242735, ENSG00000242736, ENSG00000242737, ENSG00000242756, ENSG00000242759, ENSG00000242770, ENSG00000242771, ENSG00000242791, ENSG00000242797,
ENSG00000242828, ENSG00000242849, ENSG00000242850, ENSG00000242911, ENSG00000242915, ENSG00000242925, ENSG00000242951, ENSG00000242953, ENSG00000242992, ENSG00000243014, ENSG00000243022, ENSG00000243024, ENSG00000243027, ENSG00000243044, ENSG00000243193, ENSG00000243225, ENSG00000243243, ENSG00000243280, ENSG00000243300, ENSG00000243349, ENSG00000243368, ENSG00000243402, ENSG00000243440, ENSG00000243479, ENSG00000243491,
ENSG00000243494, ENSG00000243495, ENSG00000243498, ENSG00000243501, ENSG00000243507, ENSG00000243538, ENSG00000243583, ENSG00000243620, ENSG00000243635, ENSG00000243675, ENSG00000243680, ENSG00000243686, ENSG00000243705, ENSG00000243721, ENSG00000243766, ENSG00000243802, ENSG00000243810, ENSG00000243828, ENSG00000243961, ENSG00000243993, ENSG00000244009, ENSG00000244036, ENSG00000244060, ENSG00000244061, ENSG00000244065,
ENSG00000244086, ENSG00000244153, ENSG00000244167, ENSG00000244213, ENSG00000244239, ENSG00000244255, ENSG00000244265, ENSG00000244273, ENSG00000244283, ENSG00000244286, ENSG00000244295, ENSG00000244300, ENSG00000244301, ENSG00000244382, ENSG00000244479, ENSG00000244480, ENSG00000244490, ENSG00000244510, ENSG00000244513, ENSG00000244541, ENSG00000244560, ENSG00000244573, ENSG00000244604, ENSG00000244619, ENSG00000244627,
ENSG00000244649, ENSG00000244652, ENSG00000244668, ENSG00000244717, ENSG00000244720, ENSG00000244730, ENSG00000244879, ENSG00000244932, ENSG00000245059, ENSG00000245112, ENSG00000245156, ENSG00000245261, ENSG00000245281, ENSG00000245322, ENSG00000245330, ENSG00000245385, ENSG00000245468, ENSG00000245526, ENSG00000245552, ENSG00000245694, ENSG00000245750, ENSG00000245768, ENSG00000245904, ENSG00000245910, ENSG00000245958,
ENSG00000246095, ENSG00000246100, ENSG00000246115, ENSG00000246250, ENSG00000246263, ENSG00000246283, ENSG00000246323, ENSG00000246334, ENSG00000246560, ENSG00000246596, ENSG00000246627, ENSG00000246851, ENSG00000246877, ENSG00000246889, ENSG00000246898, ENSG00000246982, ENSG00000247199, ENSG00000247311, ENSG00000247317, ENSG00000247324, ENSG00000247373, ENSG00000247381, ENSG00000247570, ENSG00000247699, ENSG00000247735,
ENSG00000247844, ENSG00000247872, ENSG00000247993, ENSG00000248015, ENSG00000248019, ENSG00000248050, ENSG00000248092, ENSG00000248101, ENSG00000248117, ENSG00000248121, ENSG00000248122, ENSG00000248126, ENSG00000248127, ENSG00000248138, ENSG00000248156, ENSG00000248161, ENSG00000248162, ENSG00000248184, ENSG00000248192, ENSG00000248200, ENSG00000248215, ENSG00000248216, ENSG00000248222, ENSG00000248227, ENSG00000248229,
ENSG00000248231, ENSG00000248235, ENSG00000248238, ENSG00000248275, ENSG00000248278, ENSG00000248288, ENSG00000248295, ENSG00000248334, ENSG00000248337, ENSG00000248347, ENSG00000248350, ENSG00000248351, ENSG00000248406, ENSG00000248408, ENSG00000248409, ENSG00000248444, ENSG00000248456, ENSG00000248458, ENSG00000248459, ENSG00000248461, ENSG00000248475, ENSG00000248493, ENSG00000248503, ENSG00000248515, ENSG00000248528,
ENSG00000248537, ENSG00000248538, ENSG00000248539, ENSG00000248552, ENSG00000248564, ENSG00000248577, ENSG00000248578, ENSG00000248587, ENSG00000248621, ENSG00000248626, ENSG00000248637, ENSG00000248652, ENSG00000248668, ENSG00000248682, ENSG00000248693, ENSG00000248702, ENSG00000248708, ENSG00000248727, ENSG00000248740, ENSG00000248750, ENSG00000248751, ENSG00000248767, ENSG00000248775, ENSG00000248778, ENSG00000248799,
ENSG00000248807, ENSG00000248817, ENSG00000248821, ENSG00000248840, ENSG00000248846, ENSG00000248861, ENSG00000248884, ENSG00000248903, ENSG00000248909, ENSG00000248925, ENSG00000248926, ENSG00000248942, ENSG00000248949, ENSG00000248958, ENSG00000248986, ENSG00000248993, ENSG00000248996, ENSG00000248999, ENSG00000249006, ENSG00000249028, ENSG00000249049, ENSG00000249056, ENSG00000249057, ENSG00000249069, ENSG00000249071,
ENSG00000249084, ENSG00000249085, ENSG00000249096, ENSG00000249112, ENSG00000249116, ENSG00000249129, ENSG00000249140, ENSG00000249141, ENSG00000249149, ENSG00000249152, ENSG00000249157, ENSG00000249175, ENSG00000249189, ENSG00000249209, ENSG00000249216, ENSG00000249237, ENSG00000249238, ENSG00000249240, ENSG00000249244, ENSG00000249249, ENSG00000249266, ENSG00000249289, ENSG00000249290, ENSG00000249307, ENSG00000249312,
ENSG00000249319, ENSG00000249330, ENSG00000249332, ENSG00000249333, ENSG00000249334, ENSG00000249345, ENSG00000249352, ENSG00000249359, ENSG00000249367, ENSG00000249372, ENSG00000249378, ENSG00000249406, ENSG00000249407, ENSG00000249421, ENSG00000249423, ENSG00000249433, ENSG00000249460, ENSG00000249494, ENSG00000249519, ENSG00000249540, ENSG00000249564, ENSG00000249572, ENSG00000249590, ENSG00000249593, ENSG00000249599,
ENSG00000249623, ENSG00000249650, ENSG00000249669, ENSG00000249673, ENSG00000249679, ENSG00000249735, ENSG00000249738, ENSG00000249740, ENSG00000249741, ENSG00000249743, ENSG00000249746, ENSG00000249755, ENSG00000249764, ENSG00000249772, ENSG00000249773, ENSG00000249774, ENSG00000249776, ENSG00000249786, ENSG00000249819, ENSG00000249820, ENSG00000249829, ENSG00000249830, ENSG00000249846, ENSG00000249860, ENSG00000249881,
ENSG00000249887, ENSG00000249888, ENSG00000249898, ENSG00000249955, ENSG00000249956, ENSG00000249967, ENSG00000249981, ENSG00000249985, ENSG00000249996, ENSG00000250039, ENSG00000250048, ENSG00000250049, ENSG00000250053, ENSG00000250061, ENSG00000250068, ENSG00000250071, ENSG00000250082, ENSG00000250091, ENSG00000250099, ENSG00000250103, ENSG00000250114, ENSG00000250115, ENSG00000250129, ENSG00000250147, ENSG00000250156,
ENSG00000250159, ENSG00000250166, ENSG00000250194, ENSG00000250195, ENSG00000250202, ENSG00000250222, ENSG00000250229, ENSG00000250238, ENSG00000250243, ENSG00000250244, ENSG00000250247, ENSG00000250256, ENSG00000250257, ENSG00000250264, ENSG00000250277, ENSG00000250282, ENSG00000250299, ENSG00000250309, ENSG00000250315, ENSG00000250330, ENSG00000250331, ENSG00000250339, ENSG00000250343, ENSG00000250344, ENSG00000250346,
ENSG00000250348, ENSG00000250349, ENSG00000250354, ENSG00000250357, ENSG00000250362, ENSG00000250381, ENSG00000250385, ENSG00000250400, ENSG00000250417, ENSG00000250432, ENSG00000250448, ENSG00000250458, ENSG00000250462, ENSG00000250485, ENSG00000250488, ENSG00000250496, ENSG00000250500, ENSG00000250508, ENSG00000250519, ENSG00000250522, ENSG00000250523, ENSG00000250529, ENSG00000250538, ENSG00000250562, ENSG00000250576,
ENSG00000250599, ENSG00000250600, ENSG00000250602, ENSG00000250612, ENSG00000250620, ENSG00000250622, ENSG00000250629, ENSG00000250634, ENSG00000250636, ENSG00000250644, ENSG00000250645, ENSG00000250654, ENSG00000250658, ENSG00000250666, ENSG00000250678, ENSG00000250692, ENSG00000250705, ENSG00000250711, ENSG00000250716, ENSG00000250727, ENSG00000250728, ENSG00000250740, ENSG00000250756, ENSG00000250761, ENSG00000250762,
ENSG00000250770, ENSG00000250771, ENSG00000250778, ENSG00000250815, ENSG00000250891, ENSG00000250900, ENSG00000250906, ENSG00000250910, ENSG00000250913, ENSG00000250914, ENSG00000250938, ENSG00000250961, ENSG00000250966, ENSG00000250971, ENSG00000250972, ENSG00000250979, ENSG00000250984, ENSG00000250986, ENSG00000250999, ENSG00000251003, ENSG00000251011, ENSG00000251015, ENSG00000251079, ENSG00000251099, ENSG00000251105,
ENSG00000251107, ENSG00000251111, ENSG00000251118, ENSG00000251131, ENSG00000251151, ENSG00000251161, ENSG00000251171, ENSG00000251209, ENSG00000251215, ENSG00000251235, ENSG00000251249, ENSG00000251279, ENSG00000251288, ENSG00000251292, ENSG00000251296, ENSG00000251298, ENSG00000251301, ENSG00000251309, ENSG00000251317, ENSG00000251322, ENSG00000251333, ENSG00000251334, ENSG00000251357, ENSG00000251363, ENSG00000251374,
ENSG00000251396, ENSG00000251405, ENSG00000251418, ENSG00000251431, ENSG00000251433, ENSG00000251435, ENSG00000251437, ENSG00000251438, ENSG00000251445, ENSG00000251450, ENSG00000251452, ENSG00000251455, ENSG00000251461, ENSG00000251484, ENSG00000251495, ENSG00000251508, ENSG00000251513, ENSG00000251516, ENSG00000251526, ENSG00000251535, ENSG00000251537, ENSG00000251550, ENSG00000251552, ENSG00000251569, ENSG00000251583,
ENSG00000251591, ENSG00000251604, ENSG00000251619, ENSG00000251635, ENSG00000251638, ENSG00000251648, ENSG00000251670, ENSG00000251675, ENSG00000251680, ENSG00000251682, ENSG00000251685, ENSG00000251802, ENSG00000251844, ENSG00000251967, ENSG00000251999, ENSG00000252011, ENSG00000252139, ENSG00000252190, ENSG00000252192, ENSG00000252204, ENSG00000252211, ENSG00000252284, ENSG00000252296, ENSG00000252409, ENSG00000252410,
ENSG00000252438, ENSG00000252550, ENSG00000252569, ENSG00000252719, ENSG00000252787, ENSG00000252804, ENSG00000252824, ENSG00000252839, ENSG00000252850, ENSG00000252868, ENSG00000253047, ENSG00000253049, ENSG00000253079, ENSG00000253086, ENSG00000253100, ENSG00000253102, ENSG00000253105, ENSG00000253111, ENSG00000253120, ENSG00000253125, ENSG00000253133, ENSG00000253135, ENSG00000253144, ENSG00000253172, ENSG00000253173,
ENSG00000253181, ENSG00000253186, ENSG00000253195, ENSG00000253196, ENSG00000253217, ENSG00000253227, ENSG00000253228, ENSG00000253233, ENSG00000253234, ENSG00000253237, ENSG00000253242, ENSG00000253257, ENSG00000253258, ENSG00000253261, ENSG00000253266, ENSG00000253273, ENSG00000253288, ENSG00000253299, ENSG00000253320, ENSG00000253330, ENSG00000253335, ENSG00000253355, ENSG00000253364, ENSG00000253377, ENSG00000253379,
ENSG00000253383, ENSG00000253390, ENSG00000253394, ENSG00000253395, ENSG00000253396, ENSG00000253410, ENSG00000253428, ENSG00000253434, ENSG00000253438, ENSG00000253445, ENSG00000253455, ENSG00000253468, ENSG00000253477, ENSG00000253480, ENSG00000253481, ENSG00000253483, ENSG00000253512, ENSG00000253520, ENSG00000253528, ENSG00000253535, ENSG00000253543, ENSG00000253546, ENSG00000253549, ENSG00000253552, ENSG00000253553,
ENSG00000253563, ENSG00000253570, ENSG00000253582, ENSG00000253603, ENSG00000253618, ENSG00000253623, ENSG00000253630, ENSG00000253633, ENSG00000253639, ENSG00000253653, ENSG00000253660, ENSG00000253666, ENSG00000253669, ENSG00000253677, ENSG00000253688, ENSG00000253695, ENSG00000253698, ENSG00000253702, ENSG00000253712, ENSG00000253720, ENSG00000253771, ENSG00000253784, ENSG00000253801, ENSG00000253810, ENSG00000253817,
ENSG00000253819, ENSG00000253820, ENSG00000253821, ENSG00000253822, ENSG00000253823, ENSG00000253841, ENSG00000253852, ENSG00000253858, ENSG00000253861, ENSG00000253865, ENSG00000253879, ENSG00000253882, ENSG00000253884, ENSG00000253887, ENSG00000253893, ENSG00000253912, ENSG00000253915, ENSG00000253917, ENSG00000253919, ENSG00000253920, ENSG00000253923, ENSG00000253924, ENSG00000253929, ENSG00000253940, ENSG00000253959,
ENSG00000253966, ENSG00000253971, ENSG00000253981, ENSG00000253991, ENSG00000253997, ENSG00000254010, ENSG00000254027, ENSG00000254042, ENSG00000254054, ENSG00000254061, ENSG00000254064, ENSG00000254066, ENSG00000254067, ENSG00000254086, ENSG00000254091, ENSG00000254100, ENSG00000254104, ENSG00000254111, ENSG00000254112, ENSG00000254119, ENSG00000254131, ENSG00000254140, ENSG00000254170, ENSG00000254182, ENSG00000254190,
ENSG00000254192, ENSG00000254197, ENSG00000254223, ENSG00000254233, ENSG00000254240, ENSG00000254244, ENSG00000254255, ENSG00000254262, ENSG00000254265, ENSG00000254270, ENSG00000254271, ENSG00000254275, ENSG00000254279, ENSG00000254286, ENSG00000254297, ENSG00000254310, ENSG00000254313, ENSG00000254314, ENSG00000254333, ENSG00000254342, ENSG00000254348, ENSG00000254363, ENSG00000254367, ENSG00000254427, ENSG00000254436

Factor: SMARCA4 (SWI/SNF related BAF chromatin remodeling complex subunit ATPase 4)
